Organism: Danio rerio
Source: Gene Ontology annotations
Aspect: biological process
Evidence codes: IMP mutant phenotype

Genes annotated directly (1):
- fgfr2 (fibroblast growth factor receptor 2): acts upstream of or within, IMP PMID:37783119

Further genes annotated to more specific terms (14):
- ndnf (neuron-derived neurotrophic factor)
- zgc:110006 (zgc:110006)
- cars2 (cysteinyl-tRNA synthetase 2, mitochondrial)
- lef1 (lymphoid enhancer binding factor 1)
- lhx8b
- mettl3 (methyltransferase like 3)
- prox1a (prospero homeobox 1a)
- axin1 (axin 1)
- neurog1 (neurogenin 1)
- zdhhc16a (zDHHC palmitoyltransferase 16a)
- otpb (orthopedia homeobox b)
- lgr4 (leucine rich repeat containing G protein-coupled receptor 4)
- mettl14 (methyltransferase 14, N6-adenosine-methyltransferase non-catalytic subunit)
- fezf2 (FEZ family zinc finger 2)

GO term: forebrain generation of neurons
The process in which nerve cells are generated in the forebrain. This includes the production of neuroblasts from and their differentiation into neurons.
Identifier: GO:0021872
Synonyms: generation of neurons in forebrain
Parent terms: is a generation of neurons; part of forebrain development
Child terms with annotated genes: forebrain radial glial cell differentiation (2); forebrain neuron differentiation (12)
